GO term: presynaptic active zone cytoplasmic component
Species: Sus scrofa
Database: Gene Ontology annotations
Description: A specialized region below the presynaptic membrane, characterized by electron-dense material, a specialized cytoskeletal matrix and accumulated (associated) synaptic vesicles.
Identifier: GO:0098831
Synonyms: cortex of presynaptic active zone; presynaptic zone cortex
Parent terms: is a cell cortex region; part of presynaptic active zone
Child terms with annotated genes: cytoskeleton of presynaptic active zone (1)
Aspect: cellular component
Evidence codes: IBA biological aspect of ancestor; IEA electronic annotation

Genes annotated directly (1):
- CTNNB1 (catenin beta 1): is active in, IEA

Genes annotated directly: is active in, IBA (5):
RIMBP2, RIMS3, ERC1, RIMS1, ERC2

Further genes annotated to more specific terms (1):
BSN
